wobble position guanine ribose methylation
Drosophila melanogaster, Gene Ontology annotations

The process in which the ribose of guanosine at position 34 in the anticodon of a tRNA is post-transcriptionally methylated at the 2'-O position.

Identifier: GO:0002129
Parent terms: is a wobble position ribose methylation; is a tRNA guanine ribose methylation
Aspect: biological process
Evidence codes: IMP mutant phenotype

Genes annotated directly (1):
- Trm7-34 (tRNA methyltransferase 7-34): involved in, IMP PMID:31943105
